# S-shaped body, proximal segment, Kidney

Organism: Homo sapiens
Source: singleCellBase
Tissue: Kidney

Markers, PMID 30789893 (3):
AMN, CDH6, HNF1A

Papers: Single-cell transcriptomics reveals gene expression dynamics of Human fetal kidney development
